congenital disorder of glycosylation Iq
Homo sapiens, Rat Genome Database disease ontology annotations

A congenital disorder of glycosylation I that is characterized by a highly variable phenotype typically presenting with severe visual impairment, variable ocular anomalies (such as optic nerve hypoplasia/atrophy, iris and optic nerve coloboma, congenital cataract, glaucoma), intellectual disability, cerebellar abnormalities, nystagmus, hypotonia, ataxia, and/or ichthyosiform skin lesions and has material basis in homozygous or compound heterozygous mutation in the SRD5A3 gene on chromosome 4q12.

Identifier: DOID:0080568
Synonyms: CDG1Q; CDG Iq; CDGIq; COLOBOMA, OCULAR, WITH ICHTHYOSIS, BRAIN MALFORMATIONS, AND ENDOCRINE ABNORMALITIES; congenital disorder of glycosylation 1q; Congenital Disorder of Glycosylation Type 1Q
Parent terms: is a congenital disorder of glycosylation type I; is a autosomal recessive disease
Evidence codes: IAGP association of genotype and phenotype

Genes annotated directly (1):
- SRD5A3 (steroid 5 alpha-reductase 3): IAGP from ClinVar; IAGP from OMIM; IAGP from ClinVar PMID:17576681; 2 more
